Organism: Homo sapiens
Source: ChEA3, ARCHS4 co-expression library
Content: the 300 genes whose expression follows the factor's most closely across public RNA-seq samples

Co-expressed genes (300):
FNBP1 LY75 GPR15 PIK3R6 ANKRD33B IRF4 SEMA7A BCL2 FCER2 PAX5 CD80 TNFRSF13B AICDA MKNK2 CD22 TNFRSF8 OR5H7P ZBTB32 IL21R PTK2B GPR55 PPP1R16B RFTN1 LCP1 CLEC17A
EBI3 ENTPD1 ZC3H12C DOCK2 SPN LNPEP HIC1 SLAMF1 TMEM131L MYO1G WDFY4 SDHCP3 BLK OR2AS2P CR2 EDEM1 TRAF1 MCOLN2 CD79A CD48 CIITA SNX25 ANXA6 OR2T5 STAT1
FCRLA UBR5 CD70 KLF13 HLA-DQA1 ITGA4 SMG1P3 BTLA IFI44L MBD2 CARMIL2 MS4A1 TBC1D27P ZNF318 NR3C1 HMX3 TRAF3 RIC1 CD226 SMG1P1 TFEB ABCF2P2 TET3 IRF5 PTPN6
PI4K2B OAS2 CLECL1 P2RY10 SMG1 OR2T2 IRAG2 CCL22 MDFIC NUP153 CD1E SMARCA2 GCSAM NIN TNFRSF17 TIFA MBNL1 MAP3K5 BTAF1 CYTH1 CD19 CRYBG1 LEF1 PSD4 POU2AF1
BIRC3 MOB3A MX1 PPTC7 ANGPTL6 PIEZO2 C20orf204 NUFIP2 NFKB2 NUP210 ATP11B LRCH1 MSL3 ETS1 TACC1 CD40 CD1B AGPAT5 LRBA CCDC88C SASH3 ZMAT3 H1-3 BLNK PIK3CD
CCR9 TNFSF9 AFF1 NFKBIE TCF7 UBE2J1 IKZF1 STK38L SEPTIN6 ADAR KDM2A P2RX5 MAP4K1 IGKV1D-22 IFI16 ATP8A1 RFX5 TLR10 MTMR4 P2RY8 FAM111B PDE7A ELK4 ERAP1 H2BC10
SLFN5 TRAF4 IL2RB DUSP5 MALT1 DUSP4 NCKAP1L RCSD1 SNX29 EIF2AK3 TMPO SH3KBP1 DOCK8 CSK ARID1A HVCN1 SP140 HIVEP1 SLFN13 CHI3L2 HLA-DOA MYCBP2 TNIP1 CENPUP2 GPR132
TRAJ59 KSR1 HLA-DQB1 GPATCH2L ZFAT DENND11 STK4 LMNB1 BMF EIF2AK2 BIRC6 SFPQ BTK IER5 RAG1 OAS3 IGKV1-22 ASB2 TYK2 ZBTB38 CMTR1 JADE2 IGKV1-12 SWAP70 ITPR2
CNOT1 LIMD1 MTA2 CD38 IZUMO4 IKZF3 DOCK10 CARD11 GRAPL DUSP22 TOPBP1 WIPF1 GVINP1 TEC ARID1B ARHGAP17 FAM111A TTF2 AHRR CDK6 NAP1L4P1 MED13L TRIP12 TNFRSF13C SAMD10
RASGRP1 ARHGAP30 CFLAR UHMK1 WNK1 H2AC8 TNFRSF14 MYO9B HMSD PRDM2 IGHM TRBV6-6 NRROS PARP14 SGPP2 TRIM22 REL IFIH1 RAPGEF1 DENND4A DDX17 H3C11 PDS5A SCIMP PLEKHA2
IGKV1D-33 NEK6 DUSP16 MZB1 LAT2 SF3B1 SP1 OR10K1 CNTRL USP7 IGHG1 KDM2B CCDC69 MYO1E PTBP3 LDLRAD4 AFTPH MFN1 ST6GAL1 PIM2 E2F8 RASGRP3 TNFAIP3 ZNF217 ATXN1L
DDHD1 LPXN ATM DYRK1A H4C13 AKNA OR5K4 TCF20 RAG2 ITSN2 OR5H2 SETX GPR174 TFDP2 SYNE3 TRIM25 OGT CCDC88B HASPIN SLC12A6 UBTF H3C8 VPS13C SEMA4D NLRC5

Transcription factor: IKZF2 (IKAROS family zinc finger 2)
